# fibroblast growth factor receptor signaling pathway (GO:0008543)

Organism: Mus musculus
Source: miEAA, GO Annotations indirect mature

microRNAs (114):
mmu-let-7a-5p mmu-let-7e-5p mmu-miR-10a-5p mmu-miR-10b-5p mmu-miR-1187 mmu-miR-1192 mmu-miR-1195 mmu-miR-122-5p mmu-miR-124-3p mmu-miR-124-5p mmu-miR-125a-5p mmu-miR-125b-5p mmu-miR-128-3p mmu-miR-146a-5p mmu-miR-149-5p mmu-miR-150-5p mmu-miR-155-5p mmu-miR-15a-5p mmu-miR-16-5p mmu-miR-17-5p mmu-miR-181a-5p mmu-miR-185-5p mmu-miR-188-3p mmu-miR-1927 mmu-miR-1953
mmu-miR-1968-5p mmu-miR-199a-5p mmu-miR-200a-3p mmu-miR-200c-3p mmu-miR-203-3p mmu-miR-203-5p mmu-miR-205-5p mmu-miR-210-3p mmu-miR-214-3p mmu-miR-21a-5p mmu-miR-223-3p mmu-miR-24-3p mmu-miR-26a-1-3p mmu-miR-26a-5p mmu-miR-290a-5p mmu-miR-292a-5p mmu-miR-297a-5p mmu-miR-298-5p mmu-miR-3057-3p mmu-miR-3073a-3p mmu-miR-3082-5p mmu-miR-3089-5p mmu-miR-3090-3p mmu-miR-3097-3p mmu-miR-31-5p
mmu-miR-3100-5p mmu-miR-3102-5p mmu-miR-324-3p mmu-miR-329-3p mmu-miR-335-3p mmu-miR-337-3p mmu-miR-338-3p mmu-miR-340-5p mmu-miR-344d-3p mmu-miR-344e-3p mmu-miR-3473d mmu-miR-34b-5p mmu-miR-351-5p mmu-miR-362-3p mmu-miR-362-5p mmu-miR-384-3p mmu-miR-3964 mmu-miR-3971 mmu-miR-410-3p mmu-miR-425-5p mmu-miR-434-3p mmu-miR-450b-3p mmu-miR-466a-5p mmu-miR-466d-5p mmu-miR-466e-5p
mmu-miR-466f-3p mmu-miR-466h-5p mmu-miR-466i-3p mmu-miR-466i-5p mmu-miR-466j mmu-miR-466k mmu-miR-466l-3p mmu-miR-466l-5p mmu-miR-466m-5p mmu-miR-466p-5p mmu-miR-466q mmu-miR-467f mmu-miR-494-3p mmu-miR-495-3p mmu-miR-509-5p mmu-miR-5101 mmu-miR-5113 mmu-miR-5119 mmu-miR-541-5p mmu-miR-544-5p mmu-miR-653-5p mmu-miR-665-3p mmu-miR-669f-3p mmu-miR-669m-5p mmu-miR-670-5p
mmu-miR-674-5p mmu-miR-675-3p mmu-miR-680 mmu-miR-686 mmu-miR-690 mmu-miR-696 mmu-miR-703 mmu-miR-706 mmu-miR-712-5p mmu-miR-717 mmu-miR-758-3p mmu-miR-7b-5p mmu-miR-804 mmu-miR-9-5p
